# pyruvate metabolic pathway

Organism: Homo sapiens
Source: Rat Genome Database Pathway Ontology annotations
Evidence codes: EXP inferred from experiment; IEA electronic annotation; ISO sequence orthology; TAS traceable author statement

Those metabolic reactions involved in the synthesis, utilization and/or degradation of pyruvate - a salt, ester, or anionic form of pyruvic acid. Pyruvate, which is the end-product of glycolysis, can be converted to lactate under anaerobic conditions, can be further oxidized via the Krebs or citrate cycle or can be converted back to glucose via gluconeogenesis.

Genes annotated directly (14):
- DLAT (dihydrolipoamide S-acetyltransferase): EXP from SMPDB; TAS PMID:11795479; IEA from KEGG
- DLD (dihydrolipoamide dehydrogenase): EXP from SMPDB; TAS PMID:11795479; IEA from KEGG
- PDHA1 (pyruvate dehydrogenase E1 subunit alpha 1): EXP from SMPDB; TAS PMID:11795479; IEA from KEGG
- PDHA2 (pyruvate dehydrogenase E1 subunit alpha 2): TAS PMID:11795479; IEA from KEGG
- PDHB (pyruvate dehydrogenase E1 subunit beta): EXP from SMPDB; TAS PMID:11795479; IEA from KEGG
- PDHX (pyruvate dehydrogenase complex component X): TAS PMID:11795479
- PDK1 (pyruvate dehydrogenase kinase 1): TAS PMID:11795479; TAS PMID:17310282
- PDK2 (pyruvate dehydrogenase kinase 2): TAS PMID:11795479; TAS PMID:17310282
- PDK3 (pyruvate dehydrogenase kinase 3): TAS PMID:11795479; TAS PMID:17310282
- PDK4 (pyruvate dehydrogenase kinase 4): TAS PMID:11795479; TAS PMID:17310282
- PDP1 (pyruvate dehydrogenase phosphatase catalytic subunit 1): TAS PMID:17310282
- PDP2 (pyruvate dehydrogenase phosphatase catalytic subunit 2): TAS PMID:17310282
- PKLR (pyruvate kinase L/R): EXP from SMPDB; IEA from KEGG; ISO PMID:4273555
- PKM (pyruvate kinase M1/2): ISO PMID:4273555

Genes annotated directly: EXP from SMPDB; IEA from KEGG (17):
- ACACA (acetyl-CoA carboxylase alpha)
- ACAT1 (acetyl-CoA acetyltransferase 1)
- ACOT12 (acyl-CoA thioesterase 12)
- ACSS2 (acyl-CoA synthetase short chain family member 2)
- ACYP1 (acylphosphatase 1)
- AKR1B1 (aldo-keto reductase family 1 member B)
- ALDH2 (aldehyde dehydrogenase 2 family member)
- GLO1 (glyoxalase I)
- GRHPR (glyoxylate and hydroxypyruvate reductase)
- HAGH (hydroxyacylglutathione hydrolase)
- LDHAL6A (lactate dehydrogenase A like 6A)
- LDHD (lactate dehydrogenase D)
- MDH1 (malate dehydrogenase 1)
- ME1 (malic enzyme 1)
- ME2 (malic enzyme 2)
- PC (pyruvate carboxylase)
- PCK1 (phosphoenolpyruvate carboxykinase 1)

Genes annotated directly: IEA from KEGG (16):
ACACB, ACAT2, ACSS1, ACYP2, ALDH1B1, ALDH3A2, ALDH7A1, ALDH9A1, HAGHL, LDHA, LDHAL6B, LDHB, LDHC, MDH2, ME3, PCK2

Identifier: PW:0000043
Parent terms: is a carbohydrate metabolic pathway; is a glucose oxidation pathway
